GO term: 5'-(N(7)-methylguanosine 5'-triphospho)-[mRNA] hydrolase activity
Species: Gallus gallus
Database: Gene Ontology annotations
Description: Catalysis of the reaction: a 5'-end (N7-methyl 5'-triphosphoguanosine)-ribonucleoside in mRNA + H2O = a 5'-end phospho-ribonucleoside in mRNA + N7-methyl-GDP + H+.
Identifier: GO:0140933
Synonyms: m(7)GpppN-mRNA hydrolase activity
Parent terms: is a pyrophosphatase activity
Aspect: molecular function
Evidence codes: IBA biological aspect of ancestor; IEA electronic annotation; ISS sequence or structural similarity

Genes annotated directly (3):
- DCP2 (decapping mRNA 2): enables, IEA; IBA
- DCP1B (decapping mRNA 1B): enables, IEA
- DCP1A (decapping mRNA 1A): enables, IEA

Shown not to apply (1):
- NUDT16L1 (nudix hydrolase 16 like 1): enables, ISS
